Organism: Homo sapiens
Source: Harmonizome
curated annotations of genes with molecular functions

CYP1A2, CYP2C8, CYP2C9, CYP3A4 (caffeine oxidase activity; Catalysis of the reaction: caffeine + O2 + 2 H+ + 2 e- = 1,3,7-trimethyluric acid + H2O. (Gene Ontology, GO_0034875))
ATP11A, ATP11C, ATP8A1, ATP8A2, ATP8B1 (phosphatidylserine flippase activity)
CYP27B1 (calcidiol 1-monooxygenase activity; Catalysis of the reaction: calcidiol + H(+) + NADPH + O(2) = calcitriol + H(2)O + NADP(+). (Gene Ontology, GO_0004498))
ITPK1 (inositol-1,3,4-trisphosphate 5-kinase activity; Catalysis of the reaction: 1D-myo-inositol 1,3,4-trisphosphate + ATP = 1D-myo-inositol 1,3,4,5-tetrakisphosphate + ADP + 2 H(+). (Gene Ontology, GO_0052726))
IL20 (interleukin-20 receptor binding; Interacting selectively and non-covalently with the interleukin-20 receptor. (Gene Ontology, GO_0045517))
ETNPPL (ethanolamine-phosphate phospho-lyase activity; Catalysis of the reaction: H(2)O + phosphoethanolamine = acetaldehyde + NH(4)(+) + phosphate. (Gene Ontology, GO_0050459))
LSS (oxidosqualene cyclase activity; Catalysis of the cyclization of (S)-2,3-epoxysqualene to form a triterpene. (Gene Ontology, GO_0031559))
GLE1, ITPR3, XPR1 (inositol hexakisphosphate binding; Interacting selectively and non-covalently with inositol hexakisphosphate. (Gene Ontology, GO_0000822))
AMBP, JCHAIN (IgA binding; Interacting selectively and non-covalently with an immunoglobulin of an IgA isotype. (Gene Ontology, GO_0019862))
FTSJ1 (tRNA (cytosine-2'-O-)-methyltransferase activity)
IL6R, IL6ST (interleukin-6 binding; Interacting selectively and non-covalently with interleukin-6. (Gene Ontology, GO_0019981))
SRM (spermidine synthase activity; Catalysis of the reaction: S-adenosylmethioninamine + putrescine = 5'-methylthioadenosine + spermidine. (Gene Ontology, GO_0004766))
BCAT2 (L-isoleucine transaminase activity; Catalysis of the reaction: 2-oxoglutarate + L-isoleucine = (S)-3-methyl-2-oxopentanoic acid + L-glutamic acid. (Gene Ontology, GO_0052656))
GDE1 (glycerophosphoinositol glycerophosphodiesterase activity; Catalysis of the reaction: 1-(sn-glycero-3-phospho)-1D-myo-inositol + H(2)O = sn-glycerol 3-phosphate + myo-inositol + H(+). (Gene Ontology, GO_0047395))
HYKK (hydroxylysine kinase activity; Catalysis of the reaction: erythro-5-hydroxy-L-lysine + GTP = 5-phosphonooxy-L-lysine + GDP + 2 H(+). (Gene Ontology, GO_0047992))
UBE2I (SUMO conjugating enzyme activity; Isoenergetic transfer of SUMO from one protein to another via the reaction X-SUMO + Y -> Y-SUMO + X, where both the X-SUMO and Y-SUMO linkages are thioester bonds between the C-terminal amino acid of SUMO and a sulfhydryl side group of a cysteine residue. (Gene Ontology, GO_0061656))
CYP2B6, CYP2D7, CYP4X1 (anandamide epoxidase activity)
HAL (histidine ammonia-lyase activity; Catalysis of the reaction: L-histidine = urocanate + NH3. (Gene Ontology, GO_0004397))
SLC25A3 (phosphate:proton symporter activity)
NIT1 (deaminated glutathione amidase activity)
GART (phosphoribosylglycinamide formyltransferase activity; Catalysis of the reaction: 10-formyltetrahydrofolate + N1-(5-phospho-D-ribosyl)glycinamide = tetrahydrofolate + N2-formyl-N1-(5-phospho-D-ribosyl)glycinamide. (Gene Ontology, GO_0004644))
DAXX, PML (sumo-dependent protein binding)
SPHK1, SPHK2 (sphinganine kinase activity; Catalysis of the reaction: ATP + sphinganine = ADP + sphinganine 1-phosphate. (Gene Ontology, GO_0008481))
FAHD1 (fumarylpyruvate hydrolase activity; Catalysis of the reaction: fumarylpyruvate + H2O = fumarate + pyruvate + H+. (Gene Ontology, GO_0034545))
GCN1, PELO, ZNF598 (stalled ribosome sensor activity)
PHACTR1, RPE (D-ribulose-phosphate 3-epimerase activity; Catalysis of the reaction: D-ribulose 5-phosphate = D-xylulose 5-phosphate. (Gene Ontology, GO_0004750))
DRD1, DRD4, DRD5, GPR143 (dopamine binding; Interacting selectively and non-covalently with dopamine, a catecholamine neurotransmitter formed by aromatic-L-amino-acid decarboxylase from 3,4-dihydroxy-L-phenylalanine. (Gene Ontology, GO_0035240))
NEU2, NEU3, NEU4 (exo-alpha-(2->3)-sialidase activity; Catalysis of the hydrolysis of alpha-(2->3)-glycosidic linkages of terminal sialic residues in substrates. (Gene Ontology, GO_0052794))
L3HYPDH, SRR (amino-acid racemase activity; Catalysis of the reaction: an L-amino acid = a D-amino acid. (Gene Ontology, GO_0047661))
NOPCHAP1 (snoRNP binding)

Collection: GO Molecular Function Annotations 2023
